Organism: Escherichia coli K-12
Source: Gene Ontology annotations
Aspect: biological process
Evidence codes: IDA direct assay

Genes annotated directly (1):
- dauA (aerobic C4-dicarboxylate transporter DauA): acts upstream of or within, IDA PMID:23278959

Further genes annotated to more specific terms (6):
- gltK (glutamate/aspartate ABC transporter membrane subunit GltK)
- dcuA (C4-dicarboxylate transporter DcuA)
- dctA (C4 dicarboxylate/orotate:H(+) symporter)
- gltJ (glutamate/aspartate ABC transporter membrane subunit GltJ)
- gltI (glutamate/aspartate ABC transporter periplasmic binding protein)
- gltL (glutamate/aspartate ABC transporter ATP binding subunit)

GO term: aspartate transmembrane transport
The process in which aspartate is transported across a lipid bilayer, from one side of a membrane to the other.
Identifier: GO:0015810
Parent terms: is a amino acid transmembrane transport; is a C4-dicarboxylate transport; is a acidic amino acid transport; is a nitrogen compound transport; is a carboxylic acid transmembrane transport
Child terms with annotated genes: L-aspartate transmembrane transport (7)
